Relations of Homo sapiens COL25A1 in curated interaction databases, through Pathway Commons

COL25A1 interacts with APP (BioGRID/HPRD) [PMID 11927537, 15522881]; HNRNPH1 (BioGRID) [PMID 26760575]; IAPP (HPRD) [PMID 15522881]; PLOD1 (IntAct/BioGRID) [PMID 28514442, 33961781]; PRNP (BioGRID) [PMID 36543142]; SNCA (HPRD) [PMID 15522881].